# Abnormally large globe

Organism: Homo sapiens
Source: Human Phenotype Ontology gene annotations

Diffusely large eye (with megalocornea) without glaucoma.

Genes with this phenotype in their diseases (18):
- FBXO11 (F-box protein 11): intellectual developmental disorder with dysmorphic facies and behavioral abnormalities (OMIM:618089, 1/20)
- ALKBH8 (alkB homolog 8, tRNA methyltransferase): intellectual developmental disorder, autosomal recessive 71 (OMIM:618504, 1/7)
- CHST3 (carbohydrate sulfotransferase 3): Larsen-like syndrome, B3GAT3 type (OMIM:245600)
- PIK3R2 (phosphoinositide-3-kinase regulatory subunit 2): megalencephaly-polymicrogyria-polydactyly-hydrocephalus syndrome 1 (OMIM:603387)
- B3GAT3 (beta-1,3-glucuronyltransferase 3): Larsen-like syndrome, B3GAT3 type (OMIM:245600)
- ATR (ATR checkpoint kinase): Seckel syndrome 1 (OMIM:210600)
- ARX (aristaless related homeobox): corpus callosum agenesis-abnormal genitalia syndrome (OMIM:300004)
- CASK (calcium/calmodulin dependent serine protein kinase): syndromic X-linked intellectual disability Najm type (OMIM:300749)
- POMK (protein O-mannose kinase): muscular dystrophy-dystroglycanopathy (congenital with brain and eye anomalies), type a, 12 (OMIM:615249)
- CHSY1 (chondroitin sulfate synthase 1): Temtamy preaxial brachydactyly syndrome (ORPHA:363417, frequent)
- KCNJ6 (potassium inwardly rectifying channel subfamily J member 6): Keppen-Lubinsky syndrome (ORPHA:435628, frequent); Keppen-Lubinsky syndrome (OMIM:614098)
- SH3PXD2B (SH3 and PX domains 2B): Frank-Ter Haar syndrome (OMIM:249420, 1/1)
- KCNJ1 (potassium inwardly rectifying channel subfamily J member 1): Bartter disease type 2 (OMIM:241200)
- RNU4-2 (RNA, U4 small nuclear 2): neurodevelopmental disorder with hypotonia, brain anomalies, distinctive facies, and absent language (OMIM:620851, 3/50)
- FGFR2 (fibroblast growth factor receptor 2): bent bone dysplasia syndrome 1 (OMIM:614592, 3/3)
- COL2A1 (collagen type II alpha 1 chain): achondrogenesis type II (OMIM:200610, 1/1)
- PIGV (phosphatidylinositol glycan anchor biosynthesis class V): hyperphosphatasia with impaired intellectual development syndrome 1 (OMIM:239300, frequent)
- WDR26 (WD repeat domain 26): Skraban-Deardorff syndrome (OMIM:617616, 11/15)

Further genes annotated to more specific terms (31):
- ADAMTSL1 (ADAMTS like 1)
- AKT1 (AKT serine/threonine kinase 1)
- ATOH7 (atonal bHLH transcription factor 7)
- CPSF1 (cleavage and polyadenylation specific factor 1)
- CYP1B1 (cytochrome P450 family 1 subfamily B member 1)
- DAG1 (dystroglycan 1)
- FBN1 (fibrillin 1)
- FKRP (fukutin related protein)
- FKTN (fukutin)
- FUT8 (fucosyltransferase 8)
- FZD4 (frizzled class receptor 4)
- GLIS3 (GLIS family zinc finger 3)
- GNAQ (G protein subunit alpha q)
- LARGE1 (LARGE xylosyl- and glucuronyltransferase 1)
- LIM2 (lens intrinsic membrane protein 2)
- LRPAP1 (LDL receptor related protein associated protein 1)
- LTBP2 (latent transforming growth factor beta binding protein 2)
- MAB21L1 (mab-21 like 1)
- MYOC (myocilin)
- NCAPG2 (non-SMC condensin II complex subunit G2)
- NDP (norrin cystine knot growth factor NDP)
- OCRL (OCRL inositol polyphosphate-5-phosphatase)
- POMGNT1 (protein O-linked mannose N-acetylglucosaminyltransferase 1 (beta 1,2-))
- POMT1 (protein O-mannosyltransferase 1)
- POMT2 (protein O-mannosyltransferase 2)
- PXDN (peroxidasin)
- SBF2 (SET binding factor 2)
- SCO2 (synthesis of cytochrome C oxidase 2)
- SIX6 (SIX homeobox 6)
- TEK (TEK receptor tyrosine kinase)
- TWIST1 (twist family bHLH transcription factor 1)

Identifier: HP:0001090
Synonyms: Increased size of eyes; Large eyes; Megalophthalmos
Parent terms: is a Abnormality of globe size
Child terms with annotated genes: Buphthalmos (28); Increased axial length of the globe (6)
